# apolipoprotein C-III deficiency

Organism: Homo sapiens
Source: Alliance of Genome Resources disease annotations
Evidence codes: IAGP association of genotype and phenotype

A cholesterol-ester transfer protein deficiency characterized by elevated levels of alpha-lipoprotein in the blood that has material basis in heterozygous mutation in the APOC3 gene on chromosome 11q23.3.

Associated genes (1):
- APOC3 (apolipoprotein C3): implicated, IAGP

Further genes annotated to more specific terms (1):
- APOA1 (apolipoprotein A1)

Identifier: DOID:0111370
Synonyms: APOC3-RELATED CONDITION; HALP2; hyperalphalipoproteinemia 2
Parent terms: is a autosomal dominant disease; is a cholesterol-ester transfer protein deficiency
Child terms with annotated genes: primary hypoalphalipoproteinemia 2 (1)
